Organism: Homo sapiens
Source: Enrichr library Rare Diseases GeneRIF ARCHS4 Predictions
Set type: genes associated with a disease
Resource: https://www.ncbi.nlm.nih.gov/gene/about-generif

Genes (200):
ABCA7, ABTB1, ACSL1, ADAM8, ADGRE2, ADGRE5, AKNA, ALOX5, ANXA11, AOAH, AP5B1, APBB1IP, APOBR, AQP9, ARAP1, ARHGAP25, ARHGAP27, ARHGAP30, ARHGAP4, ARHGAP45, ARHGAP9, ARHGEF1, ARRB2, ATG16L2, BCL3,
C5AR1, CCDC88B, CCR1, CD300LB, CD4, CD53, CDC42SE1, CEACAM3, CFP, CHST15, CLEC7A, CORO1A, COTL1, CSF2RB, CSK, CTDSP1, CTSS, CXCR1, CXCR2, CYBA, CYTH1, CYTH4, DOCK2, DOK3, DPEP2,
EFHD2, EHBP1L1, EHD1, ELF4, ELL, EVI2B, FCGR3A, FCGRT, FGD3, FGR, FMNL1, FPR1, FPR2, GBP2, GLT1D1, GMIP, GNAI2, GPSM3, GRK2, GRN, HCK, HCLS1, HELZ2, HK3, HLA-A,
HLA-B, HLA-C, HLA-E, HRH2, ICAM3, IFNGR2, IL10RA, IL17RA, IL6R, IRF1, IRF5, IRF9, ITGAX, KLF13, LAPTM5, LCP1, LCP2, LGALS9, LILRA1, LILRA6, LILRB2, LILRB3, LITAF, LRP10, LRRC25,
LSP1, LYN, MAN2B1, MAPKAPK2, MGAT1, MOB3A, MPEG1, MVP, MX2, MYD88, MYO1F, MYO1G, MYO9B, NADK, NBEAL2, NCF1, NCF1B, NCF1C, NCF2, NCF4, NCKAP1L, NFAM1, NFKB2, NINJ1, NLRC5,
NOD2, OGFR, OSCAR, P2RY13, PARP10, PARVG, PIK3CD, PIK3R5, PILRA, PLBD1, PLCB2, PLEKHO2, PPM1M, PPP1R18, PRKCD, PTAFR, PTK2B, PTPN6, R3HDM4, RAC2, RASSF5, RELB, RHOG, RIN3, RNF149,
RNF19B, RPS6KA1, SBNO2, SECTM1, SELPLG, SH3BP1, SHKBP1, SIGLEC14, SIGLEC5, SIGLEC9, SIPA1, SIRPA, SIRPB1, SIRPB2, SLC15A3, SMAP2, SPI1, STAT6, STK40, STX11, STXBP2, SUN2, TAP1, TBXAS1, TCIRG1,
TEP1, TFEB, THEMIS2, TLR2, TLR8, TMEM127, TNFAIP2, TNFRSF10C, TNFRSF14, TNFRSF1B, TNIP1, TRAPPC14, TRIM25, TYK2, TYMP, TYROBP, UNC13D, UNC93B1, VASP, VAV1, VSIR, WAS, WIPF1, XPO6, ZDHHC18

Gene set: Hydatidosis
